Organism: Pseudomonas aeruginosa PAO1
Source: Gene Ontology annotations
Aspect: molecular function
Evidence codes: IEA electronic annotation

Genes annotated directly (1):
- lldP (L-lactate permease): enables, IEA

GO term: lactate transmembrane transporter activity
Enables the transfer of lactate from one side of a membrane to the other. Lactate is 2-hydroxypropanoate, CH3-CHOH-COOH; L(+)-lactate is formed by anaerobic glycolysis in animal tissues, and DL-lactate is found in sour milk, molasses and certain fruit juices.
Identifier: GO:0015129
Parent terms: is a monocarboxylic acid transmembrane transporter activity
